Organism: Homo sapiens
Source: Harmonizome dataset GO Cellular Component Annotations 2023
Set type: cellular component
Association: gene-cellular component associations from curated gene annotations
Measurement: association by literature curation

Genes (27):
- ATL1 (atlastin GTPase 1)
- GOLGA2 (golgin A2)
- GOLGA6A (golgin A6 family member A)
- GOLGA6B (golgin A6 family member B)
- GOLGA6C (golgin A6 family member C)
- GOLGA8A (golgin A8 family member A)
- GOLGA8CP (golgin A8 family member C, pseudogene)
- GOLGA8DP (golgin A8 family member D, pseudogene)
- GOLGA8G (golgin A8 family member G)
- GOLGA8H (golgin A8 family member H)
- GOLGA8IP (golgin A8 family member I, pseudogene)
- GOLGA8J (golgin A8 family member J)
- GOLGA8K (golgin A8 family member K)
- GOLGA8M (golgin A8 family member M)
- GOLGA8N (golgin A8 family member N)
- GOLGA8O (golgin A8 family member O)
- GOLGA8Q (golgin A8 family member Q)
- GOLGA8S (golgin A8 family member S)
- GOLGA8T (golgin A8 family member T)
- GOLT1A (golgi transport 1A)
- LLGL1 (LLGL scribble cell polarity complex component 1)
- NECAB3 (N-terminal EF-hand calcium binding protein 3)
- NSG2 (neuronal vesicle trafficking associated 2)
- SLC30A5 (solute carrier family 30 member 5)
- SLC30A7 (solute carrier family 30 member 7)
- TMEM59 (transmembrane protein 59)
- XYLT1 (xylosyltransferase 1)

Set: Golgi cis cisterna
The Golgi cisterna closest to the endoplasmic reticulum; the first processing compartment through which proteins pass after export from the ER. (Gene Ontology, GO_0000137)
Link: http://amigo.geneontology.org/amigo/term/GO:0000137
